Organism: Homo sapiens
Source: Enrichr library PFOCR Pathways 2023
Set type: genes read from a pathway figure of a published paper
Resource: https://pfocr.wikipathways.org/

Genes (19):
BAD, CBL, CRK, ELK1, FAS, FOXO1, G6PC1, GRB2, GSK3B, INS, INS2, INSR, MAFA, MTOR, PDK1, PDK2, RHEB, TSC1, TSC2

Gene set: PMC6586838 F2
Study: PMC6586838
